# 18722011-SuppTable2b

Organism: Homo sapiens
Source: Harmonizome dataset GeneSigDB Published Gene Signatures
Set type: PubMedID
Association: gene-PubMedID associations by PubMedID of publication reporting gene signature
Measurement: association by data aggregation

Genes (21):
EIF2AK3, FLII, HNRNPA1, KLF9, CHD1, ZBTB43, REL, NFKB2, ZBTB5, DNAJC2, EXOSC9, PPIG, DDX17, MAFF, MAFB, DICER1, RXRA, SNRPA1, PHTF1, SRSF10, HIF1A

Study: PMID:18722011
Link: http://genesigdb.org/genesigdb/signaturedetail.jsp?signatureId=18722011-SuppTable2b
